Organism: Arabidopsis thaliana
Source: Gene Ontology annotations
Aspect: biological process
Evidence codes: IDA direct assay; IMP mutant phenotype

Genes annotated directly (1):
- AAT1 (amino acid transporter 1): involved in, IMP PMID:24895758; IDA PMID:8618839

Further genes annotated to more specific terms (5):
- CAT8 (cationic amino acid transporter 8)
- LHT1 (lysine histidine transporter 1)
- AT3G01760 (Transmembrane amino acid transporter family protein)
- AAP1 (amino acid permease 1)
- UMAMIT14 (nodulin MtN21 /EamA-like transporter family protein)

GO term: amino acid import across plasma membrane
The directed movement of an amino acid from outside of a cell, across the plasma membrane and into the cytosol.
Identifier: GO:0089718
Synonyms: amino acid import into cell
Parent terms: is a amino acid transmembrane transport; is a import across plasma membrane
Child terms with annotated genes: L-lysine import across plasma membrane (1); L-glutamate import across plasma membrane (4); L-glutamine import across plasma membrane (2); L-valine import across plasma membrane (1); L-histidine import across plasma membrane (1)
